Organism: Homo sapiens
Source: GeneSigDB
Tissue: Breast
Study organism: Human
Platform: multiple platforms
Source paper: PMID 18786252, TableS11

Genes (1125):
HTR3B, PROCR, ALB, KRT12, NID1, PLOD1, PRKAR1A, H1-5, EGFR, ZNF2, H3-3B, ABCB8, POLR2B, COL3A1, CASP6, SYNGR1, FOS, SNRPN, COL18A1, SFN, BCL7C, RHAG, TNKS2, SERTAD1, MAP2K1,
TKT, TLE5, CCND3, CDK7, KPNA1, ALOX15B, MAB21L2, SIGLEC6, CDC42, RPS13, GNAI1, NPHS1, EML1, IL18R1, GAK, TMEFF1, GATB, GHR, MAPK11, CD1D, RAC2, UNG, MTERF1, CUL3, JAG1,
CAPN1, FMO3, REG1B, CAST, CCNT1, RAB27B, CD40, ZMPSTE24, PGF, OSBP, ANXA4, ESR1, CALM2, CR1L, RIPK2, INSL4, GRB2, ITPK1, CDH11, PRELP, CHEK1, PSMB4, MAP2K7, GALNT1, CDC25A,
SCGB3A1, STAB2, OPCML, NFKBIB, TAF1, CDKN3, NPC1, ACP3, YWHAG, KCNAB3, PLAGL2, NOS3, ITGA1, RAMP1, PRKAA2, SPRR1A, TIMM17A, MS4A7, RIPK1, TBX3, GTF2H3, PLA2G6, WBP4, MGP, EGR2,
PLCB4, CDK16, SMAD4, OGDH, MBD4, IGSF1, CASP8, PDHX, CTSK, SEC24C, CXCL13, FRS2, ITGAM, HOXD8, KIF21A, CDC16, CALM1, HLTF, NELFE, TACC1, CCN5, CUL2, OTX1, DEGS1, ARPC1A,
CD8A, NR4A1, FMOD, CALM3, CYP11A1, SPC25, CST8, RPS6KA5, YWHAZ, BCL2, ARFGEF2, PDE3B, CD33, OGFR, MAP3K14, CYP19A1, MECP2, TRIP12, PPP1R12B, NOVA1, PSMA3, PSEN1, TYK2, SLC7A7, IFT27,
KCND3, AASS, GPR143, ADAM15, ARID3B, PSKH1, CCNB2, EWSR1, DOCK1, APAF1, MEGF6, F2RL1, POLR3C, MAP3K7, DTNA, PMS2, FAAH, SLC25A17, OCRL, PPEF1, SPRR1B, CTNNA2, TLN2, NPM1, SPINK2,
CD6, ZNF232, NDUFB9, MGAT5, PSMC6, IP6K3, MBP, TCOF1, CDC7, ELAVL3, APP, MTA2, MYEF2, KCNJ2, MAG, IL1B, IGF1, IL1R2, OAZ1, TNFRSF12A, CD9, GTF2H2, MAP4K5, BCL2L1, ANGPT2,
NOTCH4, FGF23, MMP11, ETV6, EGF, HSD11B2, FGF18, NRP1, CCNF, NIT1, STON1, PCSK6, NUDT21, ARMC1, EPHX2, ERCC2, CCNH, IFI30, TMEM11, HDAC1, CAMK1, CYBB, PLA2G5, CD1C, KRT4,
CLCNKA, FH, ABCC5, MGAT2, FGF16, RANBP3, ZNF354A, PPARG, TREX1, RAD18, NF2, TFAM, RPL10A, RAB3A, F2R, POLR3A, MKNK1, PRKAR2B, EPAS1, PIK3CA, CACNA1H, ENOX2, ST3GAL2, EXO1, FGF12,
SOCS3, ITPR2, FGFR1, WWP1, MYRIP, SLC2A4, PTHLH, GPC4, ERCC5, ERBB2, CRYGS, MALT1, TNFRSF11B, MEGF9, FAP, CYP51A1, PIM1, FCN2, RHD, IGHMBP2, AMELY, SERF1A, SRD5A1, TBXA2R, FMO4,
GNAZ, PLP1, CYP4A11, CUL4A, ACADS, BORCS8-MEF2B, SYN2, NDUFB8, PON1, PKMYT1, HDAC5, FBLN1, GTF2B, USH1C, ARL3, TIRAP, CCNE2, PNKP, MAP4K1, ALDH3A1, DSP, HERC1, PLXDC1, SPAG4, KAT2B,
CGGBP1, SOCS2, TLR1, SOCS5, CDC6, KISS1, CD2, COL4A3, MYH4, APPBP2, SLC26A3, B4GALT6, PIDD1, CHST10, POU3F3, KLF11, SFTPA1, OLFM1, PRKCH, PCDHGC3, CD160, ENDOG, TAF2, CXADR, CAPZB,
CPSF6, PRKCD, DNASE1, SEMA4A, THRSP, CSK, CFLAR, PPM1D, COL1A2, ADA, CKS1B, CXCL2, CCN6, PRKCA, PRL, SPRR2E, TK2, PRSS1, CASP3, SH2D2A, RAB27A, F2, PLG, SLK, DMC1,
NPPB, CNTF, DCC, FLT4, CREBL2, IDH2, EGLN1, APRT, MYL4, RELN, PPARGC1A, OAS3, RAB4A, CCNA1, BAZ2A, DYNC1I1, TENM1, CAMK2B, HCAR3, TAX1BP1, PTX3, CD22, MAPKAPK5, LCAT, RHOC,
PRKAG1, GPA33, AGPS, PIAS1, ALDH4A1, UPK1A, TCEA1, RP2, FKBP5, AFF2, AKR1C2, ABCG2, N4BP2, CTSD, SHOX, CNOT12, NPAS1, DAG1, POLR3F, EZH2, C4BPA, CD68, ACTN3, ZWINT, PDE6D,
GMPS, BCAR1, CD14, EPS8, KLRC4, UBE2H, PDK4, COIL, CAPZA2, ITGB5, CXCL9, DAZ1, EZH1, STAT1, HBG1, AKAP8, FCGBP, DNAH17, SHC1, FBP1, SLC22A13, WDR45, IGFBP1, PKIA, ELAVL4,
TLR9, E2F4, FMR1, CXCL1, CD69, MLLT10, ATR, ABHD2, ADIPOQ, SLC25A12, TCP1, SLA, IL1R1, PPM1L, BAG3, MSH3, CXCR4, FGF17, RAPSN, FGF13, CDK5R1, CCNG1, MT1E, TLE2, DBN1,
RNH1, TNFRSF8, TAP2, DPP4, FBLN2, EGR1, MUC1, SLC2A6, FMO2, DLX3, CRISP3, MAD2L1, IFI27, PECAM1, AP3S1, ASPM, HMGCR, C1D, FGF11, CD7, ACSL1, PCK1, DNMT1, ESRRA, STOML1,
EEF1D, PPP1R13B, CXCL3, CRP, ENPP3, PIAS2, CAMLG, LAMA2, CDK9, MYO9A, RARA, SLC14A2, POU6F1, EOMES, AKAP3, CDC25B, NEIL1, AKT3, CD80, HNRNPA1, SLC9A6, CASP10, FXYD1, QDPR, CSH1,
LCK, COQ7, TIMP3, KIF14, NR1I2, SOCS4, EI24, FUBP3, G3BP1, HMGB3, MCM6, BCL10, CASP7, PRKAR2A, PPP1CA, CDH5, ZNF592, TEC, MAPK1, MAP4K2, DBP, TINF2, RAMP2, KIR2DL4, ACADM,
CFTR, RFXANK, CACNA1I, CNTFR, MYOCD, EPHB2, CD4, MFAP4, FAS, TLR8, FAF1, APOD, HGF, CLCN6, CLASRP, CENPU, SOCS6, DNAJC3, TCIRG1, CAMK2D, CAV1, MAPK3, IVNS1ABP, POLD3, MAD2L1BP,
EIF1AX, C4B, SAA2, NEDD4, EEF1G, H3-3A, TNFSF11, CD163, SUCLG1, CEBPB, HLA-DRA, TTF2, NEIL2, CRY2, KCNJ14, RPS5, SFPQ, ENG, PSG6, CD37, TNFRSF17, TEP1, ACTB, DOCK4, EPB41,
OGN, CD1E, PCYT1A, CASP2, UBE2D1, GPER1, MATN1, APLNR, GUCA1A, NRAP, VCAM1, HSD17B4, GNE, FBXO31, SOCS1, PRKCI, CD79B, TLE4, ATF2, KCNK1, SACS, MAD2L2, MTSS1, DCK, PHOX2B,
FOXH1, EFNA4, DNASE1L1, ATM, PSPN, PSMD10, DUSP2, PIR, TREH, FGF14, ARFGEF1, NUDT6, BAX, SLC28A1, ABL1, MT2A, DNPH1, KCNH8, ANXA1, FAM107A, ACVR1, GET3, TRADD, PLCG2, MIB1,
ACIN1, DDX52, CDC34, SCAMP2, CSN2, TGM5, MGLL, RAB13, CSF3, CD38, CNN1, ORC5, CAMK4, FMO1, CD84, CSF3R, PYGB, MIF, CR2, EFEMP1, TMEM74B, SERPINF1, PDGFA, PSG11, SMAD2,
CYB561, RPA4, CDKN1A, TLN1, NME2, CDC42BPA, PTK2B, ARHGAP11A, FGF21, PLK1, NNAT, MAT1A, PDLIM7, MATN3, DUS4L, FGF19, FCER2, CDH1, FGF2, TSPAN8, F7, TBX15, MTA1, PTS, CCN4,
NRGN, PSMB7, CXCL5, CCK, PDE9A, NME1, CD83, SELP, PLCB1, STAB1, SRGAP3, RAD54L, MCCC1, ANAPC2, CDK5R2, MOK, TLK2, PROM1, IL18, EEF2K, PRKG2, RECK, BTRC, FLNC, BAZ1A,
SLC67A1, FASTKD4, EIF1B, VAV3, IGFALS, SIGMAR1, CUL5, POM121, PDGFRB, PSG7, CCNC, EIF2B2, MAPK8, MMP1, NTHL1, ERN2, CDK2AP1, PPIH, PDK3, RAP2B, SESN3, ELF5, PLA2G4C, MYO5A, MTMR2,
OLIG2, CCL24, CASP9, ARTN, DCN, PTDSS1, F5, CD28, CD3G, SEC62, SYNCRIP, GML, NAP1L2, CSF1R, MED22, HP, EMP2, AR, DENR, ART4, TOP3B, CD19, MT-ND6, SLC17A2, RAP1GAP,
FGF10, TOMM40, CTSG, DNAJB2, TRAF5, ARHGAP29, ATRX, MAPKAPK3, MAPK9, PRKG1, GPS2, FGFR2, GIPR, DAPK3, CCNG2, EIF2S3, NINJ1, MYO1F, DPYSL4, AMY1C, LAMP5, HDAC3, JUN, MKI67, AANAT,
MMP2, FGF7, FBXO5, TRAF6, CD5, SP1, CRADD, SLC34A2, NRDC, TBX2, CA9, TSPAN5, SLC67A1-AS, CST7, PRKDC, NGFR, AK1, KYNU, RAMP3, TNFSF10, MMP3, TNFRSF11A, SEMA6B, SF3A2, TERT,
MUC19, HSPH1, TNFRSF10B, NFKB2, CFB, NMU, LRCH4, PLN, MMP7, TLR3, HTR1F, MERTK, EIF3C, PDXK, SEC22C, TNFAIP3, GZMA, CCR5, GTF2I, UCHL1, LTBP4, CAMK2A, ANG, FGF20, STK17B,
HUWE1, VEGFA, EIF4A2, TEK, CUL1, PPM1J, IL33R, MUTYH, CCND2, GTF2H4, CKS2, CTRL, RAI2, TNFSF13B, NFKB1, RAP2A, ROCK2, ETFDH, CCNA2, UNC13B, GDF11, ESPL1, FOSL1, THBS1, AIMP2,
HDAC2, CD34, TIAM2, PIM2, GCM2, ARL1, FN1, CEACAM5, ATP2B1, NPPA, IQCN, CDC123, OSM, BCR, TRAF4, TMPRSS4, FGFR4, CYP21A2, LAMB1, WIPF1, GADD45A, TRIP13, CRLF1, DNAH11, CKMT2,
UBE2E3, CD79A, PRKCQ, STK25, TAF4B, NAP1L1, SFI1, TRAP1, CCNT2, SURF1, PCSK2, KHSRP, CD3D, CAPN15, OTC, ANAPC4, SCUBE2, PRPF8, SLC25A6, KIF3B, PRKACG, CSNK1G3, CDC25C, PLAU, PXN,
MAP2K3, GTF2H1, PRC1, GBP1, CD3E, DMRT1, CD86, DR1, UBE2L6, MKNK2, RACK1, MYBBP1A, RPS27, F10, RNF139, NRP2, RPS6KA4, SEC23IP, PIK3C2A, NFKBIA, RAD51, RBL2, AKAP1, MAPKAPK2, GYS2,
NAP1L3, EIF1, RBL1, DMXL1, UBE2J2, KNTC1, CD40LG, RCAN3, SESN2, TSPAN4, PTPRZ1, PITX1, TNFRSF4, CD44, CES2, VNN2, NME4, TIMM17B, FANCC, CIB1, ELF1, LTA, FGFR3, BMP7, IKBKE,
ITGB2, PROK2, PHOX2A, TM4SF4, EMD, CXCL10, CHD1, DNM2, TNFSF15, ERCC8, ADRB2, DLG4, ST7, SSTR2, KIAA1217, SPON1, CDKN2D, FBLN5, NT5E, FADD, EIF3M, NNMT, VAT1, DUSP6, CCL5,
MSC, PKIB, OPHN1, COL4A2, MYL3, ATP5MC3, IKBKG, CDKN2B, GPLD1, TSPAN7, PDHA2, CTRB1, TGFBR2, HSD17B8, MAGEA3, OGG1, EXTL3, RAD23B, UBE2M, PLAUR, KAT7, NPY5R, NDUFA10, NR2E1, SNRPB2,
TNFRSF1A, MAP3K8, TFDP1, CD209, CD99, HACD2, CAPS, PROX1, DMPK, IER2, MS4A1, GALR3, MT1F, LAMTOR5, BRIP1, PLAAT4, ANGPTL4, FASLG, CENPF, GLRX3, CSNK2A1, SLC25A13, PRKCG, CCNB1, PDE1B,
CDK5RAP3, STX16, PTTG1, CD63, B3GALT4, CHST4, PDYN, GTF2F1, PTPRU, TNKS, PDCD6IP, CLEC10A, RPRM, TPBG, PKNOX1, CD72, TCN1, NPY1R, F3, ANGPT1, FRY, IRX5, NKX3-1, SPHK1, DGAT1,
LMNA, NPPC, GATA4, SMAD3, PPP1R9B, YWHAB, POP7, RPS28, BAP1, FANCA, CCNE1, PSG5, ABHD16A, MELK, SLC7A6, CDKN1C, SLC16A6, ACACA, PDGFRL, IL16, TNFRSF1B, ADK, C3, SHBG, IL2RA,
ELF3, PSG3, RAD23A, CDK4, CDC20, PIK3R2, DNAH5, CAMK2G, RPL14, PTK2, UBE2C, PKP3, PRKCZ, EFCAB14, CD1A, HDAC4, DEPDC1, PIBF1, CSTF1, PIK3R3, AQP6, IRF7, TCF21, POLL, TLR10,
TLR5, NPR1, SOD3, FST, DIABLO, PSG2, NUCLEOLIN, CD74, FZD7, POU1F1, ITGA7, MAPK13, PTP4A2, CD244, PPM1B, EIF2D, PHF2, STK17A, PRKACB, NR4A3, HAND2, CSTF3, EIF2B4, CAPN2, GGH

Signature: Breast_Liu08_1878genes
Supplemental Table 1.  Pathways and associated genes analyzed in the study.  
